multipolar neuron
Caenorhabditis elegans, WormBase phenotype annotations

Neurons have more than one process extending from the cell body.

Identifier: WBPhenotype:0001679
Parent terms: is a neuron morphology variant

Genes whose perturbation gives this phenotype (1):
- egl-19 (Voltage-dependent L-type calcium channel subunit alpha): (allele) WBPaper00061194
